Phenotype: resistance to chemicals: decreased (mangiferin)
Species: Candida albicans SC5314
Database: Candida Genome Database phenotype annotations
Parent terms: is a resistance to chemicals: decreased

Genes whose perturbation gives this phenotype (1):
- SPE1 (ornithine decarboxylase): null, homozygous diploid, classical genetics, 8 μg/ml mangiferin in combination with 0.125 μg/ml caspofungin for 4 h PMID:33404349
